# PMC3102637-1471-2105-12-99-S2.XLSX-11 Sigpathways In AA P 0 001-Unnamed 18 TEAD1

Organism: Homo sapiens
Source: Enrichr library Rummagene transcription factors
Set type: gene sets mined from supplementary tables of open-access papers
Resource: https://rummagene.com/

Genes (10):
COL4A6, ADCY9, CPA1, GCNT4, PLCB1, GRIN2A, CHRNA2, ITGA11, ADCY7, GNAQ

Study: PMC3102637
